Gene list: MP_INCREASED_CIRCULATING_INTERLEUKIN_1_LEVEL
Species: Mus musculus
Database: MSigDB 2026.2.Mm, Mammalian Phenotype Ontology
Description: increase in the amount in the blood of a soluble factor produced by monocytes, macrophages and other cells, which activates T-lymphocytes and potentiates their response to mitogens or antigens
Exact source: MP:0008591

Members (45):
Adamdec1, Adar, Apex1, Atg16l1, Atp7b, Brd2, C3ar1, Cfhr1, Colgalt2, Ctse, Dusp11, Gt(ROSA)26Sor, Ifngr1, Il10, Il10ra, Il1r1, Il1r2, Il27ra, Itln1, Lacc1, Ldlr, Lif, Mefv, Mep1a, Mir146,
Ncoa3, Nfe2l2, Nfkbia, Nlrp3, Pcsk1, Prf1, Psmb10, Ptpn6, Rab27a, Rdur, Sectm1a, Socs2, Stx11, Tbk1, Thbd, Tnfaip8l2, Trim31, Vsig4, Yod1, Zdhhc12
